NTRK1 (neurotrophic receptor tyrosine kinase 1)
Homo sapiens, KEA3, GTEx.coexp library

Content: genes co-expressed with the kinase across GTEx samples

Co-expressed genes (300):
PNMT, MYH7B, NDUFC1, LINC01460, F8, TCF15, TBX5, HSPB8, HIC1, RNF207, HSPB6, TEAD2, PDGFB, KCNH2, ME3, LRPAP1, RHOQ, NDUFB7, CUEDC1, FEV, ATP5PF, TNNT2, CHGA, PBX3, TGFB3,
DCHS1, POU4F2, MICOS10, JPH2, NDUFB10, MRPL41, PRADC1, CYGB, RASD2, DPT, MYL3, TLL2, ISCU, PLA2G5, KLHDC8B, RBPMS2, HCRTR1, LEPROTL1, CSRP3, CAVIN2, IL33, TMEM88, SLC12A7, EPHA8, COX14,
SAMD11, SLC6A2, LINC02593, ATP5F1D, ZNF511, COX7A1, GJC1, NENF, ISL1, COX6A2, SLC25A11, DENND2A, SPAG7, NMRK2, VWA5B2, RNASEH2C, PTGFRN, MXRA7, SLC18A3, ALKBH5, PLEKHO1, KIAA1755, NDUFA3, H19, LGALS3BP,
HMGN3, ATP5F1E, PKN1, ADAM19, FAM234A, LDB3, TCIM, FKRP, MT-ND3, CHAT, NDUFA6, RHOJ, ZNF208, ENG, NDUFB2, PCOLCE2, PDE1C, CACNA1C-AS1, BCL7B, DPYSL3, DUSP3, PHOX2B, PENK, ACTG2, LINC02502,
NFASC, NDUFAB1, STARD8, SLC25A4, ST8SIA2, RARB, RNF150, LINC01264, GUCY1A1, FHOD3, RNF122, A4GALT, RTL8C, PDE7B, CHRM2, MYBPC3, PAGE4, GALNT16, KCNJ8, MARCHF2, UQCR11, NKX2-5, C1QTNF9, ABL1, PTP4A3,
NDUFA13, TNNI3, HAND2-AS1, NT5DC2, ZNF710-AS1, KCNIP2, ZSCAN16-AS1, DGLUCY, LIMS2, COX7B, COX4I2, ROR2, ALDH1A2, EYA1, NDUFS5, CACNA2D3, ATP5ME, COX5B, RGS9, KIF26A, ARFRP1, NDUFA11, ATP5MK, COQ9, PGM5,
NDUFS8, CRIP2, ATP5MC1, ADAMTS9-AS1, COX17, NPY, TH, RAMP1, MTHFD2P1, EXTL3, EML1, KLHL23, ZNF676, SLC8A1, FAM138B, NES, PHOX2A, DES, COL15A1, NDUFA1, HOXB2, FUNDC2, TSPAN18, DAPK3, SCMH1,
SLC4A3, COX6C, OAZ2, RGS3, ITGB1BP2, NAV2-AS2, VIPR2, ATP5MG, KLHL13, ADRB1, PKD1L1, PABPC4L, ECH1, MSRB2, UQCC2, HIGD2A, MAF1, UQCC1, FOXF1, CCDC69, NEURL1B, FLYWCH2, GLP2R, AP1S2, DNAJB5,
SYNM, CCS, ANO2, DRGX, TPBGL, ADAM33, ADCY5, CIB2, NCKAP5L, TCAP, TPM1, AGPAT1, CHRNA3, EDA, ACTC1, MAFK, IFT43, IGF2, EIF1B, TLX2, INSRR, SHISA3, NRTN, COX7C, DMPK,
NDUFB1, NDUFS6, BSG, LINC01795, TBX20, CHCHD10, PDLIM7, S100A1, TNXB, RET, CCND2, PLXDC1, CACNA1C-IT2, INPPL1, POPDC2, BCHE, FABP3, C14orf180, CD34, NME4, SRF, VEGFB, UQCRB, LRRC77P, HAND2,
DAND5, MRPL33, ECSIT, MEIS1, PKIG, DMAC2, LINC00682, SLC18A1, NDUFB4, MYOZ2, MEIS2, PPP1R12C, RIPOR1, CYB561, SOX18, LINC00881, PACERR, PRKACA, LINC01954, EMCN, REEP1, KRABD3, ARAP3, SLC5A7, MTFR1L,
PXDNL, RTL1, C7, GPAT2, ADAMTSL2, HSF1, KCNG4, LINC02623, DBH, SSC5D, HSPB3, GRIK1, COX6B1, HTRA3, EPHA3, STRA6, PRPH, JAM2, CACNA1C, SGTA, TAFA3, CYSLTR2, CBY1, HSPB7, NDUFA8
